Organism: Homo sapiens
Source: Harmonizome dataset GO Biological Process Annotations 2023
Set type: biological process
Association: gene-biological process associations from curated gene annotations
Measurement: association by literature curation

Genes (7):
ZFPM1 NOTCH1 OLFM1 DCHS1 HEY1 GATA4 SMAD4

Gene set: atrioventricular valve formation
The developmental process pertaining to the initial formation of the atrioventricular valve from unspecified parts. This process begins with the specific processes that contribute to the appearance of the discrete structure and ends when the structural rudiment is recognizable. (Gene Ontology, GO_0003190)
Link: http://amigo.geneontology.org/amigo/term/GO_0003190
